myofibril assembly
Homo sapiens, Harmonizome dataset GO Biological Process Annotations 2023

Formation of myofibrils, the repeating units of striated muscle. (Gene Ontology, GO_0030239)

Link: http://amigo.geneontology.org/amigo/term/GO_0030239
Set type: biological process
Association: gene-biological process associations from curated gene annotations
Measurement: association by literature curation

Genes (47):
ACTC1, ACTN2, ADPRHL1, ANKRD1, BMP10, CAPN3, CASQ1, CFLAR, CSRP1, CSRP2, CSRP3, FHOD3, FLII, FLNC, KLHL41, KRT19, LMOD1, LMOD2, LMOD3, MYH3, MYH6, MYH7, MYL2, MYL9, MYLK3,
MYOM2, MYOZ1, MYOZ2, MYPN, OBSCN, OBSL1, PDGFRA, PDGFRB, PGM5, SIX4, SYNPO2L, TCAP, TMOD1, TMOD2, TMOD3, TMOD4, TNNT1, TNNT2, TNNT3, TPM1, TTN, WDR1
